# ASCL1 (achaete-scute family bHLH transcription factor 1) (part 4 of 6)

Organism: Homo sapiens
Source: GTRD 20.06
Method: at least one ChIP-seq meta-cluster of the factor in the promoter, -1000 to +100 bp from the transcription start site

Bound genes, continued:
IFNL4, UGT3A2, AC013565.3, BCL2L12, NDUFB9, RTL10, DTNB, ENSG00000253633, AC006504.7, UBA6, LINC02102, LETMD1, PSD, CLINT1, ENSG00000183308, SRM, YWHAQ, KIDINS220, KDSR-DT, HLF, FANCG, ENSG00000263126, ENSG00000268222, TENT5C, FUT2,
RNY4P16, NORAD, RNA5SP51, ENSG00000235911, OVGP1, ZNF318, WSB1, TREML1, RN7SL320P, STAM, SOCS5, LSM6, TMEM248, ENSG00000233491, YWHAQP10, DARS1, C16orf82, SHD, WDR97, PRELID1, ENSG00000272657, DUS3L, PPARGC1B, C12orf60, RAB40B,
NPM1, CCDC175, ENSG00000242308, AC241644.2, HNRNPC, RNU6-1123P, ST6GALNAC5, MIR7156, AC027279.2, B3GALNT2, ENSG00000249141, LASP1, ENSG00000277269, SLC52A3, ASPNAT, REPS2, CYP3A7, MAPK8IP3, AMY2B, FMO8P, ZNF687-AS1, F12, PITX1-AS1, BSX, MTCYBP3,
ENSG00000279147, LAMP5, RPL7P3, ENSG00000224086, P2RX3, ENSG00000250304, AFG2A, ENSG00000259570, NCS1, ACE2, ESF1, PTPN21, LY6S-AS1, LINC01484, C4orf46, SNORA74D, ENSG00000229899, FAM87A, ENSG00000258752, NUCLEOLIN, SMARCE1P7, AL136131.2, DCTN2, SNRNP70, FAM81A,
ENSG00000248626, RPL32P30, RNASEH1-DT, ACTA2, NOD2, SLC35A2, NANOS1, LINC02889, VIT, POM121L2, ENSG00000259900, ENSG00000280440, M6PR, SLC15A4, TBPL1, CIRBP, RNF41, CCDC61, ENSG00000260219, SNORA7A, MRM2, NUP35, CHRM1-AS1, ENSG00000179342, ENSG00000256206,
SLC25A23, SLC39A6, EIF4A1, ZNF285DP, MANCR, LTBP1, ENSG00000145075, THYN1, AC009163.7, CHKB-CPT1B, MIR34C, MIR4727, CUEDC1, ADAMTS10, PHKBP1, DPY19L2P2, ZNF692, ANKRD34B, AC025539.1, SDHAF2, ENSG00000283549, ACTR5, SRBD1, KIF9, DEFB115,
DPP10, RNASEH2B, USP18, ZNF217, STX19, ADCY6, LINC01569, HSPA2, ATXN2L, NAPSA, LOC105379109, RNMT, NUAK1, ING5, ENSG00000235701, TBCCD1, ENSG00000267599, ADNP, EOLA1, MIR30E, ENSG00000277602, ENSG00000273062, RPS10P8, CCNE2, CORO2A,
ENSG00000228481, AL512625.2, PSKH1, AC092155.1, DBH-AS1, KIZ, RNU6-952P, ATOSA, C2orf92, SLC71A2, RNF213, AC079896.1, CRTC1, ENSG00000275645, CPT1A, ZCCHC8, TGFB1, AKAP6, DLG5, ATP2A2, CARS2, MRPS5P4, DNASE2, HPSE, ENSG00000256971,
IFT46, VWA1, ARHGDIB, DOCK3, DPY19L3-DT, CMTM3, LINC00678, SPATA20, SAP30, PMP22, CLVS1, ZNF750, CACNA1G-AS1, RPS21, GATA3-AS1, CBLB, CER1, REXO2, ENSG00000259466, AL049870.3, ENSG00000275414, PRDM10, RBMS3-AS2, AL355482.2, PPP1R18,
ACOX2, CDKL3, PAQR8, ENSG00000255422, AC092138.2, NMI, LOC124901860, GAS1RR, NOSTRIN, CCNA1, TMEM87A, DIS3L, ENSG00000225205, CCDC40, DEFB113, SMC3, ENSG00000280053, SYNE3-AS1, INPP5B, NRDE2, SUMO2, AC074011.1, ITCH, PLCG1, ENSG00000280161,
RPF2, INTS9, ENSG00000260806, LINC02615, ATP2B3, SARM1, RPL23A, LEMD2, ACADS, AL024474.2, AC020719.1, LRIF1, LOC644909, FAM184A, TLN1, ST6GALNAC1, MIR4301, KIAA1614, CMC1, PRR15, ENSG00000178457, SLC25A37, CRB3, ENSG00000241434, ENSG00000240759,
SF3A3, DSCC1, CLIC4, NTRK1, EFNA3, HEATR5A, TMED1, TRMT9B, FNDC3A, BRD4, MAP3K2, AL162258.2, ENSG00000229384, ENSG00000271810, RNA5SP378, NUDT5, GSDMA, IL20RB, SPATA13, TRAM1L1, NPHP4, CD27-AS1, TNNC2, AC058791.1, SAR1A,
RPL19P17, SH3GL2, SLC36A1, LYPD6, ENSG00000280229, TK2, GCN1, LRRC7, MIRLET7A1, LARP7, ENSG00000233672, DRC7, MT-TW, ACOT8, AL136460.1, EIPR1, SCAF1, ENSG00000236240, SNU13, BAIAP2, MOGS, AL359636.2, AIFM1, GPR137, MAT1A,
PLD1, NEK9, DZANK1, FAM228B, NIPSNAP1, FOSL2, KCNF1, ABCB9, BCL7B, TOM1L2, MIR5581, SNRNP200, ENSG00000260924, FUNDC2, LMNTD1, UBE2V1P4, ZNF385A, AC087500.2, TFB1M, AMD1, SNORA50C, ZNF692-DT, MPC2, TAS1R3, AL161729.1,
AC036222.1, PIGQ, ST7-AS1, MORN4, LIFR, ZBTB2, BOK, POMGNT1, TIFA, SOCS1, PPAN-P2RY11, LINC03227, RN7SKP178, LINC00557, MEAF6, KANSL3, ESAM-AS1, RAD23A, SKAP2, ENSG00000264564, SLC50A1, PLSCR2, SDC1, FRMD5, FAM21EP,
FIBP, TXNDC11, ADAM23, NR2C2, FBXO15, PPFIA2-AS1, LINC01361, SNORA16A, ENSG00000278275, SRSF7, EDEM3, SMTN, SIAH1, ASTN2-AS1, SUPT6H, LRRC41, RAPGEF2, MTCL3, WAC, BBS7-DT, RN7SL252P, CCDC80, ENSG00000260828, ZNF71, RASAL3,
GIRGL, FOXR1, SPATA17, PRP4K, AL049597.2, BLTP1, AQP3, ATP6V1G2, RNF103, MXD3, ZNF879, FAM151B-DT, RNU1-38P, RNA5SP236, SLC6A4, STK11IP, PIGB, RDH12, PTPN18, PIGUP1, LOC101929457, EWSAT1, ERLN, IGSF11, RFTN1,
TMEM143, HACE1, MB, ADAMTS5, AC013549.4, ESPN, SUCLG1, CDPF1, ENSG00000243680, ENSG00000279886, LTA4H, AC099811.1, ENSG00000227240, EIF3D, ENPP5, KCNMB3, RNU6-992P, AC079313.2, ENSG00000248538, GPR31, KBTBD6, ENSG00000233951, USPL1, TOP3B, ENSG00000255471,
PTDSS2, VWDE, ENSG00000254427, PPIG, ENSG00000159239, ZNF746, GRIN1, ENSG00000254197, CHRNA3, ARSK, ENSG00000271357, LIAT1, IGF1, LOC100288146, ENSG00000230021, CIITA, EFCAB10, XPC, ENSG00000186369, FES, PHOSPHO2, CPT1C, ENSG00000228050, SYNE2, LINC02502,
AP3S1P1, PITRM1, SPNS1, LURAP1L-AS1, AZGP1, VSTM2A-OT1, ENSG00000254732, AC016700.3, RLN3, AC242022.1, RHOF, FGF14, NGEF, HMCES, RN7SL292P, ENSG00000243832, AC131009.3, NBEA, FREM1, UBE2G2, C11orf91, H2BC17, SH3BP4, LAMA1, CMKLR1,
ZNF775, HCLS1, DEDD, GET4, DDX52, SOAT2, AL390816.2, ANKRD37, PAICS, DNAAF6, PLD6, LOC105375448, PRSS55, ENSG00000254633, TRAPPC4, AC020910.5, SH3TC1, IQGAP2, SNX15, RP1L1, DOK4, LRRN1, CSTPP1, MATCAP1, PDCD2L,
LINC01251, CAPN8, TMED3, DKFZP434A062, RAB5B, AL136537.1, RSU1, TBC1D20, ZNF678, GLO1, SHKBP1, CCDC78, SLC25A16, TTC1, SSUH2, RER1, TMT1A, RPL7P16, MORC4, IGF1R, ENSG00000145979, U62317.2, RNA5SP199, SYNRG, ENSG00000279641,
QKI, LOC124900269, PRLR, ENSG00000231881, NEK2, PTPMT1, GTF3C2, AC023632.6, ENSG00000251209, ASCL5, KRTAP17-1, POLR2M, AC090502.2, ANKRD54, ENSG00000258168, RAB1A, RNU1-103P, AC025283.2, TARDBP, CCDC183-AS1, PUDP, AC084871.1, AC106791.2, CIDEA, CA1,
NAA38, FMN2, SARS2, PPP5C, ZP1, PPOX, ENSG00000248803, SZT2-AS1, ENSG00000226553, FBLN7, LOC100288097, AC022154.1, AC136285.2, LINC01451, PREB, ATP6V1B1, CCZ1B, DCUN1D4, ACOT2, OXCT1, TXNDC9, RPL3, TESK2, ST14, MRPL51,
CCNB1, AL133467.4, MTCO1P18, IGLVVII-41-1, COPS8-DT, AC002511.2, CHRNB2, APC2, IL10RA, ENSG00000281039, ADAM22, GCDH, RFKP3, PRMT8, SPCS2, NKAIN2, RPL3L, TANC2, EXOC4, KCNT1, ARL1, ENSG00000272677, OTULIN, AC090826.2, IRAG2,
CIAPIN1, ITGA6, QPCTL, ZNF106, TTYH2, PGAP1, SBF2-AS1, CCDC150, REG1A, AC109322.1, AC118754.2, ZNF484, ENSG00000234678, ENSG00000279976, POLR2J4, CRISP3, ENSG00000280321, CACNA1B, AC008738.6, GACAT1, HIPK3, PASK, NAB1, NR2F6, CACNA2D4,
CDK5R2, ADGRA2, DMRT2, ENSG00000235859, MLYCD, RIMS1, OR2W3, LSG1, EIF2AK2, RGPD8, AC078828.1, BPIFA2, OR10C1, RBM22, MIR4428, LINC01342, ITGB5, AACS, FZR1, SARS1, USP44, CRTC3-AS1, RNA5SP201, HOTAIRM1, ALKBH3-AS1,
TMTC3, C1orf226, RAC2, PDE1C, NR2F1, ARL6IP6, KNDC1, HIPK1, ENSG00000228261, HNRNPA0, LOC124900372, ENSG00000283141, RPS12P9, ENSG00000279498, TRMT13, ENSG00000280247, ATG101, IPO13, COPA, PDIK1L, KMT2E, FOXA1, PLBD1-AS1, EPS8L1, ENSG00000188707,
KLHDC2, PRKCB, SAAL1, ZNF681, MIR4435-2HG, LILRB2, SAMD8, ENSG00000238254, HNRNPH1, DFFA, PIGX, RAD54B, RUNX2, JPH4, YPEL3-DT, INTS1, RPL9P2, ENSG00000234071, JADE1, MYADM, ENSG00000233190, RNU6-721P, ZNF334, DNAJA2, ENSG00000247844,
STX5-DT, TAF6, MT-TQ, UQCC6, FYCO1, HCFC1, ZNF81, MIR6719, SALL1, FAM171B, TADA2B, RPL39L, PCP2, RNU6-1093P, IL2RB, LDB2, ZNF311, CENPU, CDKN1B, DHRS4-AS1, RNU6-285P, ENSG00000280571, ENSG00000258465, CTNNA2, ENSG00000261439,
CHEK2, ZNF667, C10orf95-AS1, ENSG00000213172, C1QA, ZBED6, ARMH4, LINC02991, SEMA4C, CEP63, WDR55, RGL2, ERAL1, CNIH4, HEATR1, UEVLD, LGALS8, INO80, RNU6-118P, TMEM138, RNU6-1098P, AC009720.1, PCGF5, PITPNM2, ADAM10,
RNASEH1, CNPY1, MAPK4, CCND3, CARS1P2, RBBP8NL, LOC124900328, GLDC, RPS7, AKAP8, MINK1, TTI1, PHYHIP, CAB39L, FLVCR1-DT, INTS3, PPP1R36, AL080248.1, CABYR, SLC44A3, PLCH2, MIR9-1HG, SCN7A, MIS12, DENND4C,
PLAT, PLEKHA8, UMODL1-AS1, RPL23AP33, TMEM62, LRRC8B, GRINA, HOXA11-AS, ARHGEF7, ACBD3, NLGN2, ENSG00000139656, KHSRPP1, AC007608.2, ZMAT4, ENSG00000264860, KRTAP9-1, SUPT5H, RNU4-40P, C8G, VAX2, PRTFDC1, ASZ1, LOC124904669, RGMB-AS1,
ZBTB18, PTPRH, ENSG00000237154, AC095057.2, ZNF557, CPLANE1, MAGI1, RNA5SP195, RMDN1, LOC100420583, TRIM27, TP53TG5, B3GNT8, AC005899.6, THOC1, TBC1D3P5, DCAF5, AP2M1, ENSG00000237753, MRS2, CCDC120, ENSG00000246263, KRI1, NUBPL, DOK7,
FYN, WWOX, ENSG00000225742, ENSG00000235534, ENSG00000255606, SLC38A10, AP000477.1, ENSG00000215893, AC104794.4, ENSG00000232725, ENSG00000228007, AC138811.1, ENSG00000266036, GALK1, ARPC4-TTLL3, BCL9L, PLD3, ENSG00000272145, SMIM20, DOCK11, AC022447.2, ENSG00000172974, SNORD55, AC116036.2, CUZD1,
ITGB3BP, LAMA5-AS1, HDAC11, CALML4, GEN1, ENSG00000283430, AC013762.1, RNA5SP267, ENSG00000258754, LINC01748, EIF4ENIF1, PTOV1-AS1, ENSG00000149557, CNTN6, AL137796.1, LIPT2-AS1, MIGA2, ENSG00000180385, C3orf62, FIRRM, CFL2, SC5D, LINC02831, SCARF1, DAPK3,
OR8F1P, LRP6, AC005625.1, RPL32P32, AC103726.2, ENTPD3-AS1, POLR3B, AC112907.1, PER1, SPATS2L, MIR6753, RNF144A, ZNF575, QARS1, TMEM53, SLC26A11, SLC19A3, LINC02443, LAP3, AC006058.3, TGFBR3, NSD2, COQ4, AKT3, LOC105370185,
SLC9C1, LRGUK, RN7SL12P, PCDHB1, LUARIS, CCDC9B, SLC14A1, RNU6-154P, MMADHC, AC016933.1, TUBG1, SNORA26, ENSG00000188086, MIR4472-1, DAB1, TBC1D16, HSCB, PIH1D1, TTBK1, SHB, SCN9A, GUSBP1, CCDC171, ENSG00000280054, PABPN1L,
FRMD6-AS1, ENSG00000280755, GINS4, ENSG00000227953, NCBP2AS2, TRAPPC9, AIDA, RBM4, ANO10, UBIAD1, ENSG00000230084, LINC01671, ZC3H14, GALNT18, ENSG00000182109, KCNJ5, PFAS, ZNF415, SRRD, NDRG3, RNU4-41P, AL589765.4, ENSG00000234421, RASSF4, LINC02195,
PSAP, TAMALIN, BBC3, PRKCE, ENSG00000214759, CLPTM1, LINC00269, EXO5, NKAIN4, RIPOR2, ENSG00000266256, FAM131A, ENSG00000233108, SCO2, ENSG00000213310, LOC124902888, RETREG1, ENSG00000256721, PSENEN, RGS6, ZNF451, PIGU, RNF111, MIR5700, ENSG00000233583,
AP2B1, USF3, CNGB1, BLOC1S3, AL445471.2, RNU6-920P, EEF1A2, AC009126.1, MYO1E, DCDC1, ENSG00000234932, ENSG00000244171, NGFR, RN7SL41P, ICE2, CD164L2, BAP1, DDX39A, FHAD1-AS1, FAM169A, LINC03021, ENSG00000271214, PREX2, CUTALP, LOC124900237,
ENSG00000258104, TIGAR, PTP4A2, EXT1, KAZALD1, PIP5KL1, RPL31P43, AL161729.2, MIR4767, CBX7, ENSG00000228327, ITGB3, SCARNA2, ACOX3, TOMM20, COLGALT1, EP400P1, RNY1P5, MIMS2, ENSG00000248878, RNF225, ENSG00000263934, ARFGEF3, ENSG00000278945, TRPM3,
ADGRB3, ANKLE2, HEATR3, YIPF2, ENSG00000218586, CAPN1-AS1, LOC101927702, POLR3GL, LCP1, ESPL1, AL034548.1, CDK15, ENSG00000267402, TYMS, CFAP52, GEMIN6, ICA1, IGLV5-45, MALRD1-AS1, ENSG00000250667, LOC441239, MDH1B, VWC2L, KCTD3, GFRA3,
CHORDC1, RNU6-809P, AC005523.1, ADCY10P1, HSF2BP, DCK, MED29, ENSG00000279368, SLC6A5, STRAP, AHNAK, AL022313.2, HMGB4, ENSG00000258793, ENSG00000216378, MTSS2, HNF4G, CD8A, ENSG00000203307, RASSF6, POR, TNNI3, NEDD9, USP37, C15orf61,
AC023128.1, SLC22A20P, MIR6877, AC135178.4, MIR4258, TUBB8P11, CD1E, PRKAR1A, RNU6-1169P, ELMO2P1, ACAD10, RAB8B, TET3, BTN2A1, KCTD15, DSG1-AS1, AMZ2, SENP3, AMFR, ZNF544, TRIM45, VPS13B-DT, ENSG00000270578, CHCHD2P11, SNX21,
CDC42BPG, DNAJB6P5, UBAC2-AS1, AC008395.1, CLMN, PTPA, ZNF143-AS1, ENSG00000274874, LRP11, ZNF417, TOMM20L, AL713965.1, MIRLET7F1, FOXO3, PPP1CA, MIR4304, LOC105378073, LXN, AL591686.1, IGF2BP3, H2BC11, AL512791.1, ALG12, GAN, ABHD8,
PAN3, NUP160, IL20RA, ENSG00000232815, KPNA5, HOMEZ, AP001029.1, SHPRH, UBALD2, RNU6-307P, CYFIP1, TMEM132A, LINC02078, MIR4519, DCTD, ELK3, SLC25A30, AF111169.2, PHC1, ZNF799, ZKSCAN5, RSPRY1, ZNF606-AS1, RMDN2, AC013472.2,
DPY19L2P3, LINC01518, RAD51AP1, ENSG00000279744, COPS7B, TXNL4B, LINC00609, ENSG00000224928, ROMO1, GORASP1, ENSG00000238257, ENSG00000254105, ZFPM2, ZZEF1, MIR301A, LRRN4, EPN3, PYY, ENSG00000226965, ENSG00000253362, FKBP9P1, ENSG00000270673, ST13, AC023906.3, TEX19,
SMARCC2, MCUR1, ZNF782, MIR525, ENSG00000248587, VPS26A, ENSG00000267376, SAR1B, LINC02123, DNAJC19, RN7SKP114, LMNTD2-AS1, ITIH4-AS1, CERS1, RAB2A, SRA1, FAM47E-STBD1, TRIM33, HEATR5A-DT, ENSG00000279358, DPYS, RN7SL525P, KIAA0586, ENSG00000230258, MAFK,
LINC02047, ENSG00000224786, MTTP, ARL5C, CLSPN, SDC3, GRIA2, RAB3C, TMEM51-AS1, P2RY6, BBS9, ENSG00000282907, PLCD4, GAPDHP22, RAB6B, ENSG00000215878, ZFX, LCE3A, MXRA7, ENSG00000271267, PROSER3, AL157392.3, HOXA7, ENSG00000272502, ST18,
PCDHAC1, MIR4300HG, AC004869.2, MBOAT1, SLC9A1, MBL1P, ZFP82, ST8SIA1, REEP5, AGAP3, AC006947.1, FYTTD1, CACNG6, LINC01276, ANKRD9, GTF3C1, JRK, GPC2, ZNF510, ENSG00000278791, PNLIPRP3, CCDC39-AS1, BLOC1S5, ENSG00000231675, DST,
ENSG00000216775, CPNE8, CIT, CHODL, FBXW7, OR6M2P, ENSG00000232750, RPL21P100, DSCR10, MTMR10, ARHGAP4, MYT1, STYXL1, AL592078.1, ENSG00000221042, AL355472.3, TEX264, ACTG1P21, ZNG1E, ITGB2, LOH12CR2, ENSG00000249286, TRIT1, SDSL, LMO4,
CRYGEP, PTTG1IP, SPRYD3, THUMPD3, SPPL2B, MIR486-1, AC027287.2, MGAT4B, NOM1, ARID1A, ENSG00000258776, MIR7-3HG, ENSG00000241411, CRADD, LOC105377329, NBPF1, RERE, AL162497.1, LOC105370792, ULK3, GPR87, NKD2, LOC101928855, RINL, LINC01909,
CCT7, VPS41, ENSG00000224104, RNU6-1105P, LOC101929494, AP003393.1, RN7SKP32, GOLGA2, RNA5SP117, SMPDL3A, VTN, CHLSN, MEPCE, SLC25A28, ERMAP, MAP3K1, ASPG, CDAN1, ENSG00000261239, AC124290.2, EIF2AP3, CFAP70, ENSG00000254112, AL133330.1, ENSG00000283460,
C20orf141, RNA5SP493, MIR1587, LINC02868, SLC17A9, ENSG00000224725, CXCL8, ENSG00000224616, MMP15, WIPF3, TEX9, LARS2, MYLK4, ENSG00000234770, NAGPA, CFAP418-AS1, WBP2, AL732292.2, CLSTN2-AS1, HNRNPH2, URGCP, TEX54, ORC2, LINC00239, F7,
HPX, BTF3L4, ENSG00000272195, BICDL1, NCOA3, MAP1LC3C, ENSG00000246095, SCN5A, RMC1, PDK4, AC011498.1, HAL, ENSG00000253879, ZSWIM7, ATP5MF, MTREX, ZNF581, AC012368.1, SKOR1, FASTK, AC025366.1, CECR2, SNRK, YBX3, MIR4730,
LOC105371430, MAZ, LINC02691, ENSG00000228265, AC145207.7, TMEM156, LOC101927018, RBM12B-DT, GNB2, LSS, SLC45A2, DTNA, DNAJB9, ENSG00000225329, POLG2, AC008686.1, ENSG00000260714, ENSG00000270347, ENSG00000248517, ZER1, ALDH3A1, PIAS2, PSMD4, ZNF398, UBE2D2,
TCP11L1, CDHR3, ZNF704, CMTM7, ABCB8, LOC124904917, B3GALT4, DHX9, DPP7, ENSG00000260657, SALL2, LINC01010, SIX2, AASDHPPT, IKBKB, SAMTOR, PSME2P1, HEIH, ENSG00000245059, AC107220.1, ENSG00000244159, ARHGEF28, IL17C, VOPP1, AC007126.1,
DUSP18, STAG1-DT, IFT122, ZMPSTE24, LOC101928417, SLC8A2, AL118558.3, KRTAP4-2, ENSG00000239659, ODR4, PTPN2, HSD17B7, FYB2, SDHAF3, LSM14A, TTC6, ELAVL2, LINC01872, SLC12A6, MRPL41, AC005920.1, PCYOX1L, MRPS34, TSPAN18-AS1, MTHFSD,
PIGT, TMEM9, KYAT1, FGFR4, ERICH4, AC068205.1, ZBTB14, ENSG00000277653, AC073610.2, ENSG00000241641, MRPL11, LAMB4, PCDH15, RNA5SP45, LPP, BMP8B, MAGI2, SYCE3, PZP, EEF1A1, SERTAD3-AS1, MYL6, NME9, LINC02762, AC233992.3,
ENSG00000256825, ENSG00000234695, ASB18, ABHD14B, MICAL1, ITGAE, NUCKS1, NT5C2, AL138762.1, PACSIN2, CFAP276, EGFLAM-AS4, AMPH, HSPA2-AS1, ENSG00000231294, ENSG00000279906, TLK2, LINC01124, AC093904.4, CHRNA2, AC005537.1, ARF4, ARHGEF26-AS1, NFIL3, ENSG00000252290,
RNA5SP237, API5, MIR4755, EFCAB14, AL355300.1, EIF3J, CCL18, KRCC1, TMED10, AC024361.3, Y_RNA, GABRA2, ENSG00000278842, ZNF251, ACY1, HEYL, NADSYN1, ATP13A1, TLR10, SRSF12, IGSF21, LARP1B, ENSG00000244065, ESR2, INPPL1,
MPPE1P2, BRSK2, DOCK6, MAGED1, MIR657, GCK, RPL7AP47, NOL7, MTRFR, CCNL1, SBDSP1, OR10J4, FBXO11, NEURL1B, C20orf203, RNY4P14, RFC2, DPP6, TRMT2A, P3H4, DHRS1, ATP5MK, ZNF559-ZNF177, ENSG00000264545, PLEKHA2,
ENSG00000250644, ENSG00000283010, ZNFX1, IQCE, ENSG00000231795, PDX1, LOC105369329, ITGB1-DT, HMGB1, TIRAP, ITM2C, HEATR6, TRAM2-AS1, ZSCAN32, AC079336.1, ZNF891, RPAP3, ANXA5, POLI, MDS2, TSSK2, SLC7A4, FUNDC1, G6PD, ENSG00000252850,
AC024267.6, OTUD7B, LCE6A, MIR3193, HSP90AB1, AC091962.1, CARMIL3, LOC124904154, MTA3, NFYC, AFG3L2, ZNF280A, NOC2L, ATP6V1A, LRIG3, DOCK4, TAOK1, WDR17, AC098587.1, ENSG00000261575, EMB, PYGM, UBA6-DT, AP1M2, LRRC45,
TSG101, ADSS1, KRTAP3-4P, ATP5MC1, ABCB4, RFX2, GLS2, CRLF3, H2AC25, TOP1MT, JOSD1, ZNF8, UCK2, SNHG10, TSC22D1, AC087280.2, AC006064.1, NSG2, RN7SL480P, MOV10L1, USP2, ENSG00000230647, ENSG00000259843, ENSG00000258511, NDUFS3,
LINC01904, WFDC2, TUBAP14, ENSG00000250666, LRG1, SLC25A3, BTG4, SLC14A2, HNRNPM, GBP7, ATRN, TRBV6-8, ENSG00000228161, PPP1R13B-DT, CREB1, AC074389.3, MED12L, LINC01485, ENSG00000257303, TRAPPC13, ENSG00000216307, STK25, TNFRSF1B, RAB24, PKD1,
RNA5SP40, DYNLL1, POLQ, CCSAP, GRAMD1A, RIN1, ROGDI, MTARC1, B4GALT7, NOL4L, ENSG00000270761, ERGIC2, IL23A, ZDHHC2, MIR1250, ENSG00000257345, BMP2, ENSG00000199883, CHMP4B, DOP1B, TAP1, LAMTOR5, CDADC1, HOXA4, PPP4R1,
MTMR4, PHEX-AS1, ARPP19, RBAK, TAFA2, UBE2E3, DNHD1, TXLNA, COL7A1, PHF20, FLRT3, RABL2A, WDR18, SMIM35, PTEN, ZNF180, NECTIN1-AS1, LINC01503, NQO2-AS1, LOC100419851, CIMIP2C, MIR99AHG, HLA-DQB1-AS1, STXBP1, ITIH2,
CLCN6, AC090409.2, AC005005.3, ENSG00000250629, GBGT1, AL442125.1, RABGEF1, RN7SL865P, H3C10, ENSG00000249881, BTF3P14, PRSS48, CEP290, PDCL3, ARNT2, ENSG00000266960, SFT2D3, ITPRID1, KRTAP12-1, CPED1, CYLD, MIR1289-1, MOB3A, ENSG00000261680, SMC4,
LINC01993, LIPF, ENSG00000230091, LRRC8C, SNHG33, RPS13P3, ARHGAP20, LRP5, AC026202.3, AL161937.1, ENSG00000248050, ENSG00000259459, ENSG00000273432, PROKR1, PRR36, DAPL1, TSSK5P, ATP5MC2, ZNF778-DT, ENSG00000230910, SYNJ2BP-COX16, GLRX5, ENSG00000262560, CD4, LINC02066,
USP53, AL035427.1, POGLUT1, PHF19, ZNF17, DSE, MBD6, THAP9-AS1, CIAO2B, ENSG00000242850, ENSG00000227110, AC023403.1, SCIN, KIAA1958, ITGA2-AS1, TRHDE, FCRL3-AS1, C17orf100, LINC01115, PIAS1, SNORD62A, SIPA1L3, POU2F1, ACP5, PPP2R5E,
LOC100422687, MYH7B, KLHL24, ENSG00000214857, EPCIP-AS1, TCP1, MOSPD3, NEMP1, ENSG00000253496, UPK3A, GATA3, AC068722.2, ERC1, MED24, TMEM185A, ENSG00000268858, HS6ST2-AS1, ZNF300P1, IGHD5-12, ENSG00000233038, FKBP14, PKN2, ENSG00000239911, MBTD1, ENSG00000267264,
PANK2, DDX59, SCAMP1, ENSG00000272524, SP8, ENSG00000279957, AC020611.2, ENSG00000270447, RNU2-37P, MIR200B, PVR, NFS1, UBTF, AC103853.1, RPS6KC1, MGAM, ENSG00000262818, DIPK2A, PITPNM1, COX7B, STXBP5-AS1, GALM, SYNGR3, MISO1, MIR6797,
OTOP3, RAPGEFL1, AC008764.7, AL160313.1, SSR3, KLHL26, LOC124900193, FRG1FP, LINC01767, TDRG1, PAQR5-DT, ENSG00000226247, AL050343.2, AL160408.2, ENSG00000232492, DET1, AL358876.2, SLC39A13, AC026474.1, AC024884.2, ST6GALNAC3, LINC01264, THAP1, TEX41, ENSG00000276528,
RNF130, ENSG00000263781, RN7SL608P, LOC388282, TMEM269, ENSG00000166272, LOC102723324, NEUROD4, LAMB3, CD2AP, MORC3, WDR12, NAP1L1, LINC01709, DCTN3, MIR6757, IL6ST, TM4SF19, AL133260.2, FHOD3, NOSIP, ZNF169, SLC24A1, AC022007.1, AL590302.1,
TMX2-CTNND1, LOC124902013, LINC01970, NPAS3, ENSG00000261039, PRDX1, WDR35-DT, CXXC5, ENSG00000264345, CAMTA1-AS3, SDE2, NFE2L1, ORC5, SCAND3-AS1, RTN4R, RNF168, GOT1, SAE1, GPRACR, AC022395.1, SPPL3, ASH1L, RELA, ENSG00000128438, CSF2RA,
TRBV20OR9-2, LTC4S, LOC124900476, DNAJC8, CCDC121, AL121761.1, PSEN1, ENSG00000258790, MIR4646, RBM18, ANKUB1, GLYR1, ARHGEF12, ENSG00000283162, STARD13, ANKRD44, MAGEF1, ENSG00000237363, MTMR7, DEPP1, ZNF354C, PARL, EME2, AP2A1, CAMKK1,
SULF1, PCAT19, EML4, ENSG00000258728, MCF2L2P1, AL807740.1, ENSG00000262691, ENSG00000218018, SDCCAG8, AL121985.1, ENSG00000224311, SEMA3C, PLXNC1-AS1, SLC7A7, STX18-AS1, LRRC52, TIGD3, AC037450.1, ACAA1, AC073487.1, ELAPOR2, S100A7A, FAM117A, ENSG00000186493, LINC00881,
SCG5-AS1, TRIM16, ZNF226, ENSG00000271200, ATF7-NPFF, NUDCD3, VRK2, SPEN, CAGE1, DHRS11, AC005332.1, AC125613.1, AP002360.2, ETF1, ECM1, AP001063.1, IDE, MAMDC4, WRN, MT-CO2, INKA2, ORAI2, CELF4, PIP5K1C, CYC1,
U47924.2, ZNF530, AC084781.2, AL354674.1, GTF2H1, MIR1246, ENSG00000279759, SPATS1, GIT2, RN7SL82P, NDOR1, XPNPEP3, ENSG00000260455, PSMD5, ENSG00000254798, AC100791.1, KNSTRN, COA4, RPUSD4, ENSG00000281348, ENSG00000261437, LRCH4, NAB2, ENSG00000226972, TPD52,
LINC01291, FICD, LINC03146, BNIP1, DMTN, RNU7-1, PISD, LOC105375781, NFE2L2, ESRP1, CCL4L2, RNF43, POLRMT, DPP4, GBP5, ARL6IP1, FXR1, ZNF619, WNT7A, TMEM117, CLIP1, CAMK2G, ZNF740, HMGCS2, ZFP90,
SLC66A1, HSF4, RAB37, RNU6-243P, GPRC5C, AC116903.1, LCDR, LINC01433, LRRC37A17P, DUSP16, ENSG00000234233, EXOC5P1, SLC33A1, SUSD4, AKAP13, TGFBI, ENSG00000226330, MARCHF8, ENSG00000259788, CDK12, ENSG00000259717, FBXO46, PPFIA4, LOC100288763, FLT3LG,
ENSG00000240875, AC025741.1, OMA1, ENSG00000232096, LRRC4, RNU6-810P, NXPE3, ENSG00000255109, LONRF1, PAWR, PPP1R17, BEND7, BLVRA, ENSG00000253114, CFAP95-DT, CNOT7, RNF145, ENSG00000267269, RPL3P2, AC010907.2, STK3, WHAMM, C9orf72, CRLF1, TRIDDENT,
PIP5K1B, ANAPC2, ENSG00000235286, SSBP3, LINC01831, LINC00297, ENSG00000237350, ZDHHC23, ENSG00000229849, RGMA, AOAH-IT1, EIF4A2, KRTAP5-8, SNORD118, BPIFB5P, TRAJ32, ENSG00000279412, PAPOLA, CHCHD7, OVCA2, LOC100271832, MIR6165, ATP10D, ATP6AP1, SFXN2,
F2RL3, LINC00469, LINC00654, KCNK9, H2BC5, MIR3188, CHAT, ATP6V0D1, NRSN2-AS1, SLC4A5, MOCS3, ALDOA, ENSG00000243300, NPNT, RPS18P3, ANP32B, HMBOX1, MEX3C, SCRN1, ENSG00000232518, CAND1, ENSG00000254842, NAT10, LINC02471, LINC00543,
GLRX3, ENSG00000235513, TSPAN2, MCPH1, PPP1R14B-AS1, RNU6-424P, RPL22, RREB1, ENSG00000242206, PHLDA1, GABBR2, PSMD6, NIN, ENSG00000251635, DRC12, KDM4C, ZNF768, ENSG00000223635, MAP1S, USP8, STEAP1, TCF25, GIHCG, NFKBIL1, AC010336.3,
TTC28-AS1, TMEM263-DT, GPX6, ARHGEF9, TPM4, LINC00434, NPDC1, RIMS2, SPRY1, POMT1, ORAI1, CAPNS1, ODAD1, MIR137HG, H2AC17, C1orf53, FAM120B, ENSG00000258957, MTRES1, TUBB2B, LARP4, MAP2K4, ANKRD34A, FMO5, LRRCC1,
RNF135, ARFGAP2, GJC3, MT-TR, ENSG00000243024, AC012615.1, TPRN, ENSG00000271656, WDTC1, ENSG00000270504, CHP1, ENSG00000241146, SLC39A13-AS1, C3orf38, CARS1-AS1, CHRNA5, ENSG00000272734, MT-TG, MTCO1P4, NR2E3, ENSG00000230433, CCDC174, DSTYK, ULBP3, LHX6,
GNAO1-DT, ENSG00000235036, SLC12A8, AC018521.2, ENSG00000257271, DRAP1, ZDHHC9, AL691515.2, ENSG00000226875, LINC02366, ENSG00000267598, WDR19, UNC5B-AS1, ZNF224, MAT2A, LINC01586, MSH5, ADAP1, AC124319.1, SERPING1, IRF2, AL137060.3, CALY, AC093732.2, DNAJC12,
PIM2, TUBG2, RABAC1, HMSD, EPHX1, SPEM1, CDK5RAP1, RAP1GAP2, CYBRD1, SPAG5, FBXO48, THEM6, DDC, RNF182, ENSG00000255452, MIF4GD-DT, SRFBP1, KIFBP, FAM135A, LY6E, ENSG00000236021, CHMP4C, THBS1, MEF2D, DBNDD2,
STPG2, AC104777.2, ENSG00000196085, TFCP2, MYC, KICS2, LINC01732, FOCAD, ZNF287, ORC6, HACD2, LOC124904795, CDC25A, CARD8, CLN8, ZNF623, FNIP2, AP000766.1, ATP6V0A1, DYNC1H1, MORC1-AS1, TSPAN9, ENSG00000259562, LINC02028, LINC01350,
SCG3, CASP3, THSD7A, AL121612.1, LANCL2, RN7SKP152, ENSG00000228982, RN7SKP155, RNU6-470P, SPACA6, ZNF343, LRRC37A11P, P4HA3-AS1, ETV7, ENSG00000219681, EIF4E3, JPH3, IGSF3, AC010634.1, DEFB121, ST6GALNAC2, MIR645, MON1B, ENSG00000272853, ENSG00000260498,
CD9, KLHL41, TBCC, ZNF77, LOC124903372, ENSG00000224680, FADS1, PPP2R1B, PLXNA2, PPP2R5C, MIR3678, MORN5, TRERF1, TTC39A-AS1, C17orf58, RALGAPB, LY6G6F-LY6G6D, BUD13-DT, PRDM16-DT, AC005225.2, BTAF1, EPM2A-DT, AC011450.1, ENSG00000252211, MIR635,
URI1, DAZAP2, MUTYH, DNAJC30, CCDC59, S100Z, AC079070.1, OR4C6, CFAP61, NHSL1, RN7SKP29, LINC00339, JKAMP, MARCHF3, STAMBPL1, GNAT3, CPT2, LOC100132172, MRPL35, EIF3H, SPAG6, CLDN10, HMGCR, LOC124904535, SRCAP-AS1,
SLC9B2, NPR1, HMGCLL1, GMPR2, ABHD18, TPM2, AL133372.2, AC010761.6, ALKBH5, DESI2, HSPD1P10, BHLHE40, FAM3A, MIR4470, SGO1, SNX33, AC026691.1, DRC5, CD37, ARHGEF1, GATA6-AS1, B3GNT9, PSTPIP1, AL359378.1, APELA,
AC244453.2, ENSG00000270729, ENSG00000228323, AKAP17A, TMEM33, PHF12, ENSG00000279908, ZNF461, NLRC5, AL136172.1, TARBP2, ENSG00000236790, HSBP1L1, ENSG00000271129, PRCC, GPSM2, HSBP1, SNORD43, RNU6-730P, AHCYL2, AL355297.2, RASA1, WWTR1-AS1, INF2, KDM2B,
LAMC1, RNU6-593P, TMEM105, ARPP21, LINC00852, WIPF2, ENSG00000258064, AC069213.1, UGCG, ENSG00000227615, EVL, ENSG00000253480, EHD1, STK16, TOLLIP, ENSG00000233656, GXYLT2, FGD3, ANKRD12, RNA5SP52, GALNT13, RASSF9, LIMK1, CLK2, EIF3K,
TRPM8, LOC107985126, GBA1, BCL2L13, PSIP1, ENSG00000276958, NNMT, TTLL11, PPP1R12B, TUBG1P, LOC100288001, AC005019.2, MIR5188, RAD51C, AC009063.1, LRRC17, LOC105373496, KCNJ5-AS1, LMAN2, EXOC3L4, ARL17B, FAM151B, ENSG00000260007, TMED6, BTBD8,
MPP1, RUNX1T1, NEUROG2, MIR146B, IPO9-AS1, ENSG00000253971, LOC100507053, CGGBP1, USP3, DCPH1, VPS26B, ENSG00000280365, ADAM8, HGS, ENSG00000267662, SEMA4D, SLC16A2, CCL16, ENSG00000215237, SLC44A4, ACYP2, IBTK, CAVIN3, LDAH, NCKIPSD,
AC021439.1, CICP12, PLXDC1, SERTAD1, LINC02766, AC004854.2, GPNMB, ENSG00000225931, SMIM31, PGM2, PPP3CA, SLC35A1, PRKAB1, DDX11, TAF9, PPBPP2, LINC01574, GPX8, ENSG00000258569, PLPP5, WIPF1-AS1, RN7SL495P, SELE, FARP2, LINC01950,
MAML1, SLC25A27, COL8A2, DRC10, LBX2, LINC01101, TSPEAR, MVB12A, LINC02716, CAPN14, EPCAM, CDC50A, IPO11, MIR6860, PLCB4, MEI1, CACNA1A, ARK2C, ENSG00000278404, METTL2B, CDK14, NKX3-1, KDM7A, AAK1, ENSG00000235021,
ANKRD62, MT-TN, AHR, HERPUD1, BLM, ERCC5, ZNF843, CYGB, TSLIG3B, POLA2, LINC02609, DUSP8, FOXJ3, CBX2, SMBD1P, RNU6-541P, ENSG00000255641, LINC02632, COL9A1, ZBP1, PHF8, EHF, SLC17A5, TEX12, FGFR1,
ENSG00000259347, MITD1, RN7SKP10, MAN2A2, C16orf86, PFKFB2, BMP2K-DT, ENSG00000253653, C6orf89, AL121999.1, CAPN9, AL049794.2, COQ6, CDK5, CIMIP2A, LOC101927495, ENSG00000255835, FLAD1, PCNX1, ZSCAN16, ENSG00000224093, GOLPH3, LINC02877, ANKRD36, PHF11,
ENSG00000229115, BRIP1, ENSG00000280127, IFTAP, ENSG00000236325, ENSG00000278144, SETD1A, PRSS27, AC099811.5, TMEM80, ENSG00000233723, HEY2, KCTD1, COL9A2, SLC38A4-AS1, AC007336.1, GTF2I, ALG6, GPSM1, IL17RD, B4GALT6, PERP, ZIM2, LRP1, USP36,
SEPTIN7P13, RSRC1, PRICKLE1, ZNF547, VANGL1, LINC00165, ACAD11, SOCS4, LOC105375976, RASIP1, AP3S1, LOC100419644, SLC35H1, ENSG00000231310, KLK1, LOC124902076, ZRANB2, RPS3AP9, RAD51, RNA5SP203, DUSP10, RIC8B, BOP1, CXCL17, SNHG3,
SGSH, NOL12, PIGW, NAGLU, PDCD5, PTK2B, RN7SL443P, TRIP13, ZMYM2, VDR, TRPM2, COQ7-DT, NFE2, GLMP, CNGA1, ENSG00000252045, IPO8, AC097372.4, SLC31A2, EEF2K, TMCO1, CARD10, FAM133B, ZBTB43, ZNF571
